Organism: Rattus norvegicus
Source: Gene Ontology annotations
Aspect: cellular component
Evidence codes: IBA biological aspect of ancestor; IDA direct assay; IEA electronic annotation; ISO sequence orthology

Genes annotated directly (10):
- Cdc42 (cell division cycle 42): part of, ISO
- Cog1 (component of oligomeric golgi complex 1): part of, IEA; ISO
- Cog2 (component of oligomeric golgi complex 2): part of, IDA PMID:11929878; IBA; IEA; ISO
- Cog3 (component of oligomeric golgi complex 3): part of, ISO
- Cog4 (component of oligomeric golgi complex 4): part of, IBA; ISO
- Cog5 (component of oligomeric golgi complex 5): part of, IEA; ISO
- Cog6 (component of oligomeric golgi complex 6): part of, IEA; IBA; ISO
- Cog7 (component of oligomeric golgi complex 7): part of, IEA; IBA; ISO
- Cog8 (component of oligomeric golgi complex 8): part of, IEA; ISO
- Tmem115 (transmembrane protein 115): colocalizes with, IEA | part of, ISO

GO term: COG complex
A multisubunit tethering complex of the CATCHR family (complexes associated with tethering containing helical rods) that has a role in tethering vesicles to the Golgi prior to fusion. Composed of 8 subunits COG1-8.
Identifier: GO:0017119
Synonyms: conserved oligomeric Golgi complex; Golgi transport complex
Parent terms: is a vesicle tethering complex; part of Golgi apparatus
